Organism: Homo sapiens
Source: Probes & Drugs

Targets (11):
- ADRA1A (adrenoceptor alpha 1A): biochemical pActivity 8.09
- ADRA1B (adrenoceptor alpha 1B): biochemical pActivity 8.09
- ADRA1D (adrenoceptor alpha 1D): biochemical pActivity 8.09
- DRD2 (dopamine receptor D2): biochemical pActivity 9.1
- HTR1A (5-hydroxytryptamine receptor 1A): biochemical pActivity 8.48
- HTR1B (5-hydroxytryptamine receptor 1B): biochemical pActivity 7.07
- HTR1D (5-hydroxytryptamine receptor 1D): biochemical pActivity 7.24
- HTR1F (5-hydroxytryptamine receptor 1F): biochemical pActivity 7.24
- HTR2A (5-hydroxytryptamine receptor 2A): biochemical pActivity 6.0
- HTR2B (5-hydroxytryptamine receptor 2B): biochemical pActivity 6.0
- HTR2C (5-hydroxytryptamine receptor 2C): biochemical pActivity 6.0

Compound: RWJ-25730
